Neonatal Lethality, Incomplete Penetrance MP:0011088
Mus musculus, Enrichr library MGI Mammalian Phenotype Level 4 2024

Set type: genes associated with a phenotype
Resource: http://www.informatics.jax.org/

Genes (285):
Abl1, Ackr3, Ada, Adam17, Adam22, Adra2b, Aff4, Alk, Alx3, Alx4, Ank1, Ank2, Ano6, Arhgap1, Arid5b, Asxl1, Atf5, Atox1, Atp2a2, Azin1, B3gnt5, B4galt1, Blmh, Bmp7, Brca2,
Cacna1a, Cald1, Card14, Cbl, Cbx2, Cc2d1a, Cdkn1c, Cdon, Cebpa, Cebpb, Cebpg, Celf2, Celf4, Chd4, Cited1, Clec1b, Clptm1l, Cnbp, Cnga2, Col1a1, Col2a1, Col5a2, Cpeb4, Csad, Ctnna2,
Cux1, Cyp11a1, Cyp1a2, Daam1, Dact1, Dand5, Dbh, Deaf1, Derl2, Dlk1, Dmrta2, Dnaaf4, Dnm2, Dnmt3b, Dpp9, Dscam, Eef2, Efnb1, Eftud2, Egr2, Eid1, F10, F3, F5, F7,
Fbxo11, Fbxw8, Fezf1, Fgf3, Fgfr3, Fkrp, Flnb, Fmc1, Fos, Foxa2, Foxb1, Foxf1, Frem2, Fscn1, Fzd2, Gabrb3, Gata4, Gfra1, Gga1, Gga2, Gga3, Gigyf2, Git1, Gja5, Gnao1,
Gnaq, Gnas, Gpr4, Gprc5b, Grid2, Gsx1, Gtf2a1, Gucy1b1, Gusb, Gyg1, Gys1, H3-3A, Hapln1, Hdac8, Hesx1, Hltf, Hmx1, Hopx, Hoxa1, Hoxa5, Hoxb1, Hoxb2, Hoxb3, Hoxb4, Id2,
Igf1, Igf2r, Irf6, Jun, Kcnq2, Kcnq3, Kdm5b, Kif1a, Kit, Klf3, Kmt2e, Krt1, Krt16, Lama4, Lamb3, Lamp2, Lats1, Ldb3, Lgi4, Lgr4, Lhx8, Lin28a, Tbx1, Lmo4, Loxl3,
Lpar1, Lrp6, Maf, Map6, Mbtd1, Mcrip1, Meg3, Mex3b, Mex3c, Mir127, Mllt3, Mmut, Mn1, Mnt, Mospd3, Mrap, Psap, Myh11, Ncoa6, Ndn, Nedd4l, Neurog2, Nfe2, Nfib, Nkx2-5,
Myc, Nos3, Notch2, Nphs1, Nr1d2, Nr2f1, Nr3c1, Nrk, Nsd2, Ntf3, Ntrk2, Oca2, Otx2, Oxct1, Parp6, Pax3, Pax6, Pdgfc, Pdgfra, Pdlim7, Pdpn, Pex2, Pex7, Phf20, Pik3ca,
Pitpna, Pkhd1, Plagl1, Pls3, Plxnb2, Polb, Pou3f1, Ppp2r5c, Prokr2, Prop1, Ptgs2, Ptprs, Pts, Raf1, Ranbp9, Rara, Rb1, Recql4, Rhbdf1, RNR2, Robo1, Rtl1, Runx1t1, Runx3, Rybp,
Ryk, Scarb1, Scd1, Sdccag8, Sema3c, Serpinc1, Sftpb, Sgta, Sh2b1, Sh3pxd2a, Shank3, Sik3, Sirt1, Slc18a2, Slc52a3, Slc5a3, Slc5a7, Slc7a7, Smad2, Smarcad1, Smarcc2, Snai2, Snx5, Sostdc1, Sox10,
Sox17, Sox18, Sox6, Sppl3, Spta1, Sptb, Srrm4, Srsf5, Star, Stim1, Sumo1, Sv2a, Syk, Syne1, Synj1, T, Tasp1, Tcf3, Tet2, Tfap2b, Tmem67, Tnrc6b, Tshz1, Twsg1, Ubl4a,
Utf1, Vangl2, Vax1, Vegfa, Wnt1, Wnt2, Zfp148, Zfp423, Zfx, Zic1
